Organism: Mus musculus
Source: MSigDB 2026.2.Mm, Mammalian Phenotype Ontology

Members (47):
Bbs4 Bbs7 Shank3 Kptn Mir199a-2 Bdnf Hsf2 Pdcd6ip Eef1d Bbs1 Efhc1 Lrrtm1 Ppp1r9b Slc6a8 Dyrk1a Arfgef1 Zdhhc17 Foxg1 Bbs2 Sox11 Clcn3 Zbtb18 Rps7 Ube3b Zbtb20
Ncald Gmnc Kctd13 Adcy3 Mvp Nr2f1 Otx1 Tcf4 Bola2 Arl6 Mkks Cdk5rap2 Mboat7 Trim67 Ak8 Cplx2 Trappc9 Kif4 Chd7 Usp14 Immt Bicd2

Set: MP_SMALL_HIPPOCAMPUS
reduced size of the deep lying structure of the cerebrum involved with memory storage and spatial navigation
Exact source: MP:0008283
